SCF complex assembly
Xenopus tropicalis, Gene Ontology annotations

The aggregation, arrangement and bonding together of a set of components to form the SKP1-Cullin/Cdc53-F-box protein ubiquitin ligase (SCF) complex.

Identifier: GO:0010265
Parent terms: is a protein-containing complex assembly
Aspect: biological process
Evidence codes: IBA biological aspect of ancestor; IEA electronic annotation

Genes annotated directly (2):
- cand2 (cullin-associated and neddylation-dissociated 2 (putative)): acts upstream of or within, IEA | involved in, IBA
- cand1 (cullin-associated and neddylation-dissociated 1): acts upstream of or within, IEA | involved in, IBA
